Organism: Homo sapiens
Source: Enrichr library Rare Diseases AutoRIF Gene Lists
Set type: genes associated with a disease
Resource: https://amp.pharm.mssm.edu/geneshot/

Genes (27):
- ARFGEF2 (ARF guanine nucleotide exchange factor 2)
- CASP8AP2 (caspase 8 associated protein 2)
- DLL1 (delta like canonical Notch ligand 1)
- EPHA7 (EPH receptor A7)
- ETV6 (ETS variant transcription factor 6)
- FLNA (filamin A)
- GOPC (golgi associated PDZ and coiled-coil motif containing)
- GRIK2 (glutamate ionotropic receptor kainate type subunit 2)
- HDAC2 (histone deacetylase 2)
- HS3ST5 (heparan sulfate-glucosamine 3-sulfotransferase 5)
- LATS1 (large tumor suppressor kinase 1)
- MARCKS (myristoylated alanine rich protein kinase C substrate)
- MED13L (mediator complex subunit 13L)
- PHF10 (PHD finger protein 10)
- PRKN (parkin RBR E3 ubiquitin protein ligase)
- PTER (phosphotriesterase related)
- RNASET2 (ribonuclease T2)
- RUNX1 (RUNX family transcription factor 1)
- SHH (sonic hedgehog signaling molecule)
- SIM1 (SIM bHLH transcription factor 1)
- SIX3 (SIX homeobox 3)
- TAB2 (TGF-beta activated kinase 1 (MAP3K7) binding protein 2)
- TBP (TATA-box binding protein)
- TBX3 (T-box transcription factor 3)
- TBX5 (T-box transcription factor 5)
- UST (uronyl 2-sulfotransferase)
- VGLL2 (vestigial like family member 2)

Gene set: Chromosome 6 monosomy 6q
